GO term: pyroptotic inflammatory response
Species: Mus musculus
Database: Gene Ontology annotations
Description: A gasdermin-dependent inflammatory response that is associated with the generation of pyrogenic mediators such as IL-1beta and IL-18. Gasdermins are activated by caspase-1 or caspase-4/11, or by certain granzymes. In some, but not all cells, it can lead to pyroptotic programmed cell death.
Identifier: GO:0070269
Parent terms: is a inflammatory response
Child terms with annotated genes: pyroptotic cell death (15)
Aspect: biological process
Evidence codes: IBA biological aspect of ancestor; IDA direct assay; IEA electronic annotation; IMP mutant phenotype; ISO sequence orthology; ISS sequence or structural similarity; NAS non-traceable author statement

Genes annotated directly (32):
- Gsdmd (gasdermin D): acts upstream of or within, ISO | involved in, IDA PMID:26611636; IDA PMID:27383986; IDA PMID:35705808; IMP PMID:37988464; 2 more
- Trem2 (triggering receptor expressed on myeloid cells 2): acts upstream of or within negative effect, IMP (occurs in cornea; part of defense response to Gram-negative bacterium; occurs in macrophage) PMID:29887864
- Casp4 (caspase 4, apoptosis-related cysteine peptidase): acts upstream of or within, IMP (occurs in bone marrow macrophage) PMID:22002608 | involved in, IMP PMID:23348507; IDA PMID:30135078; IDA PMID:30589883; IDA PMID:32109412; 3 more
- Dpp9 (dipeptidylpeptidase 9): acts upstream of negative effect, ISS; ISO
- Nlrp1b (NLR family, pyrin domain containing 1B): acts upstream of or within, IMP (occurs in macrophage) PMID:22753929 | involved in, NAS PMID:25879281; ISO
- Casp6 (caspase 6): involved in, ISS; IEA; ISO
- Nlrp6 (NLR family, pyrin domain containing 6): acts upstream of or within, IMP (occurs in macrophage; occurs in lung; happens during defense response to Gram-positive bacterium) PMID:30248149; IMP (occurs in neutrophil; occurs in lung; happens during defense response to Gram-positive bacterium) PMID:30248149; ISO | involved in, IDA PMID:34678144
- Zeb2 (zinc finger E-box binding homeobox 2): involved in, ISO
- Nlrp1a (NLR family, pyrin domain containing 1A): acts upstream of or within, ISO | involved in, NAS PMID:25879281; ISO
- Naip7 (NLR family, apoptosis inhibitory protein 7): involved in, IBA
- Gzma (granzyme A): involved in, ISS; IEA; ISO
- Nlrp3 (NLR family, pyrin domain containing 3): acts upstream of or within, ISO | involved in, NAS PMID:26611636
- Trim21 (tripartite motif-containing 21): acts upstream of or within, ISO | involved in, ISO
- Aim2 (absent in melanoma 2): involved in, IDA PMID:19158676; NAS PMID:20351693; IDA PMID:27846608; IDA PMID:29033131; 4 more
- Naip5 (NLR family, apoptosis inhibitory protein 5): involved in, IMP PMID:21874021; IBA
- Mefv (Mediterranean fever): involved in, NAS PMID:29196474
- Casp1 (caspase 1): acts upstream of or within, IMP (occurs in bone marrow macrophage) PMID:22002608; ISO | involved in, NAS PMID:20351693; IDA PMID:21147462; NAS PMID:25879281; NAS PMID:26611636; 4 more
- Apip (APAF1 interacting protein): involved in, ISS; IEA; ISO
- Dhx9 (DExH-box helicase 9): involved in, IMP PMID:28636595
- Pycard (PYD and CARD domain containing): involved in, NAS PMID:20351693; NAS PMID:26611636; NAS PMID:29196474
- Gsdme (gasdermin E): involved in, IMP PMID:28045099; ISS; IEA; ISO
- Nlrp9b (NLR family, pyrin domain containing 9B): involved in, IMP PMID:28636595
- Naip6 (NLR family, apoptosis inhibitory protein 6): involved in, IMP PMID:21874021; IBA
- Nlrc4 (NLR family, CARD domain containing 4): involved in, IMP PMID:16648852; IMP PMID:16648853; IMP PMID:21874021; IMP PMID:22484733; 1 more
- Gzmc (granzyme C): involved in, ISO
- Casp12 (caspase 12): involved in, IBA
- Gzmb (granzyme B): involved in, ISS; ISO
- Naip2 (NLR family, apoptosis inhibitory protein 2): involved in, IMP PMID:21874021; IBA
- Casp8 (caspase 8): acts upstream of or within, ISO | involved in, IDA PMID:30361383; IMP PMID:31748744
- Map3k20 (mitogen-activated protein kinase kinase kinase 20): acts upstream of or within, ISO | acts upstream of positive effect, ISS; ISO
- Casp3 (caspase 3): acts upstream of or within, ISO | involved in, IEA; ISO
- Naip1 (NLR family, apoptosis inhibitory protein 1): involved in, IBA

Genes annotated directly: acts upstream of or within, ISO (8):
Ogt, Mapk11, Map2k3, Nek7, Mapk14, Casp7, Smpd1, Map2k6

Genes annotated directly: involved in, IBA; ISO (7):
- Gsdma (gasdermin A)
- Gsdmc3 (gasdermin C3)
- Gsdma3 (gasdermin A3)
- Gsdmc (gasdermin C)
- Gsdmc4 (gasdermin C4)
- Gsdmc2 (gasdermin C2)
- Gsdma2 (gasdermin A2)

Complexes and other annotated entities (9):
- NLRP1b inflammasome, allele-2 variant: involved in, NAS PMID:25879281
- AIM2 inflammasome: involved in, NAS PMID:20351693
- NLRP1a inflammasome: involved in, NAS PMID:25879281
- NLRP1b inflammasome, allele-3 variant: involved in, NAS PMID:25879281
- NLRP1b inflammasome, allele-1 variant: involved in, NAS PMID:25879281
- Pyrin inflammasome: involved in, NAS PMID:29196474
- Caspase-1 complex: involved in, IDA PMID:26611636
- NLRP3 inflammasome: involved in, NAS PMID:26611636
- NLRP1b inflammasome, allele-5 variant: involved in, NAS PMID:25879281

Further genes annotated to more specific terms (5):
- Dpp8 (dipeptidylpeptidase 8)
- Ninj1 (ninjurin 1)
- Prf1 (perforin 1 (pore forming protein))
- Zdhhc5 (zinc finger, DHHC domain containing 5)
- Zdhhc9 (zinc finger, DHHC domain containing 9)
